Organism: Homo sapiens
Source: Enrichr library DGIdb Drug Targets 2024
Set type: protein targets of a drug or compound
Resource: https://dgidb.org/

Genes (15):
TCL1A, MAP4K4, TUBB1, ESR2, NFE2L2, AR, AKR1C3, IGF1R, CYP19A1, STK11, ERBB2, CCDC148, ESR1, PGR, BGLAP

Gene list: EXEMESTANE
